Organism: Sus scrofa
Source: Gene Ontology annotations
Aspect: biological process
Evidence codes: IEA electronic annotation

Genes annotated directly (3):
- SFRP5 (secreted frizzled related protein 5): involved in, IEA
- ZNRF3 (zinc and ring finger 3): involved in, IEA
- SFRP4 (secreted frizzled related protein 4): involved in, IEA

GO term: negative regulation of non-canonical Wnt signaling pathway
Any process that stops, prevents, or reduces the frequency, rate or extent of non-canonical Wnt signaling pathway.
Identifier: GO:2000051
Synonyms: negative regulation of beta-catenin-independent Wnt receptor signaling pathway; negative regulation of non-canonical Wnt receptor signaling pathway; negative regulation of non-canonical Wnt receptor signalling pathway; negative regulation of non-canonical Wnt-activated signaling pathway
Parent terms: is a negative regulation of Wnt signaling pathway; is a regulation of non-canonical Wnt signaling pathway
Regulates: negatively regulates non-canonical Wnt signaling pathway
